ZNF283 (zinc finger protein 283)
Homo sapiens, ChEA3 tissue library, breast

Content: genes co-expressed with the factor in samples of this tissue

Co-expressed genes (300):
CA5A, ZNF556, GEMIN6, ZNF554, NANOG, ZNF793, HYKK, NMNAT1, DRAXIN, FRRS1L, METTL2B, ZNF674, TYW5, ZNF383, LRRC57, ZNF765, C2orf81, ZNF766, ZNF850, IDO2, RP11-111M22.2, ZBTB25, ZNF430, RNF125, ZNF713,
MORN3, ZNF321P, PSPN, RPS6KA5, OR7D2, HAP1, EFCAB11, SCAI, TMEM266, XPNPEP3, C5AR2, TCEANC2, GPR82, BNIP3P28, SAG, ZNF716, TCF23, AC110926.4, PPP5D1P, ZNF483, RP11-307A17.2, SLC35E3, TMEM192, DDX25, SLC26A8,
ZNF665, RP11-169L17.3, DACT3, RP11-586D19.1, HINFP, TMEM236, MTCO1P25, RP11-266I3.1, NPFFR1, ZNF891, MTO1, AC156455.2, ZNF774, ATP1A4, RASGRP3, TMEM116, AP4S1, MTFMT, SPRYD4, FAM221B, DAPK2, ZNF726, DNAL1, SEC14L6, WDR31,
CTD-2521M24.4, CDHR4, MCF2L2, CNR2, ZNF567, AC025335.1, ACBD7, RILPL2, MAPKAPK5, ZNF844, SMIM31, TVP23C, CHST6, CFAP221, PLCXD1, CIBAR1P2, ASPA, MS4A10, ZNF506, ATP6V0A2, IGHVII-30-43, ZNF396, GABPB2, RP11-339B9.1, ZNF8,
C2orf92, SCN3B, DCDC1, CCR4, ASB18, CYB5R5, SLC16A10, RP11-231P20.2, AL354828.2, AICDA, LRRC2, IZUMO1, CCDC158, ABHD18, LRTOMT, GTF2IRD2, CROCCP3, SLC27A5, RP11-1016B18.1, TERB1, AP006285.1, AP006285.2, LRRC74B, LPO, AC111200.2,
ZNF347, DHODH, ZNF549, RP11-15G8.1, ZNF829, LRRC36, CHST12, ZNF566, KCTD19, NLRP12, LCTL, RP11-124D2.7, RP11-2I17.1, RP11-58E21.1, ZFP14, HELB, UQCRHL, RPS6P20, ZNF225, MAP3K15, ABRAXAS1, AGBL4, CRPPA, ZBTB8B, ZNF677,
ZNF675, ZNF445, MED9, CLLU1, ABHD1, SLC25A34, CHRNA7, SLC24A4, AC016712.1, SLC36A2, C17orf75, ZNF490, PKD1L2, PEAK1, GALR1, THAP6, TRMT9B, OLA1P3, ZNF345, OPA3, SLC4A5, RP11-444E17.6, KIR3DX1, ZNF619, TSPAN10,
RP11-809N15.3, PIGP, PCDHGA6, BEST1, ALG11, MRLN, TNNT2, ATCAY, LAIR1, ZBTB8A, ZKSCAN3, PRR23C, CCL16, RP11-455G16.1, ODAPH, SLC47A1, KIF6, ZNF583, RASEF, RAD51D, CCDC27, MPLKIP, GTF2IP7, LRRC19, KCNA7,
DPY19L2P2, C2CD3, SLC5A5, FCRL2, RP11-10O17.1, CASP16P, KIAA2012, DNAJC24, HRH4, MRPS17P1, CCNB3P1, CLNK, WHAMM, BCL2L14, TSLIG3C, MANSC1, HMGB1P8, LINC02210, YIPF4, SIGLEC8, FBXO48, AGBL1, NOL9, SNX29P2, FCAR,
UNC13C, ARHGAP42P5, TMEM68, CCDC81, PNLIPRP1, ZBTB3, OR51E2, ZNF154, SSBP2, EBPL, PCDH11Y, LYRM7, VSIG1, STMND1, OLAH, DLEU1, ACOT11, ARL11, RP11-570L14.1, DDX50P1, SETDB2, AC010886.2, SLC19A4P, PRND, CTD-2245F17.3,
ART4, NKAP, CA5B, CTB-134H23.3, FBXW10, BCL2L15, DNAAF1, ZNF605, FAM221A, CSTL1, PAPOLG, CCDC30, CRYZL1, AC074019.2, RP1-296G17.3, PAAF1, BCLAF3, FAM153B, TMEM130, AGO3, LRIG2, MIR9-1HG, CTD-3088G3.8, CACNB4, TMEM67,
LRMDA, NOS1, SYT5, IGHVII-20-3, ARHGAP28, GOLGA6L22, CCDC150, TLCD2, CCDC125, ZNF90P3, TMEM169, SLC25A16, RP11-308D16.2, FAAP24, SLC7A14, TOGARAM2, MEIOC, CCDC38, PDE4C, ANKLE1, ZNF738, ATP6AP1L, LRRTM4, KLRD1, LILRA5
